Organism: Mus musculus
Source: MSigDB 2026.2.Mm, GO biological process

Members (64):
Abcc1, Alox5, Alox5ap, Anxa1, Avp, Avpr1a, Camp, Cd74, Cthrc1, Cyp2c23, Cyp2c40, Cyp2c54, Cyp2c65, Cyp2c66, Cyp2c67, Cyp2c68, Cyp2c69, Cyp4a10, Cyp4a12a, Cyp4a12b, Cyp4a14, Cyp4a29, Cyp4a30b, Cyp4a31, Cyp4a32,
Daglb, Edn1, Edn2, Fabp5, Fcer1a, Ggt5, Hpgds, Ighe, Il1b, Lta4h, Ltc4s, Mapk9, Mgst2, Mgst3, Mif, Pibf1, Pla2g10, Pla2g3, Pla2g4a, Pla2g4f, Pla2g5, Plaa, Pnpla8, Prg3, Prxl2b,
Ptgds, Ptges, Ptges2, Ptges3, Ptges3l, Ptgis, Ptgs1, Ptgs2, Sco1, Sigmar1, Sirt1, Sphk1, Syk, Tbxas1

Set: GOBP_ICOSANOID_BIOSYNTHETIC_PROCESS
icosanoid biosynthetic process
Exact source: GO:0046456
